TSSK1B (testis specific serine kinase 1B)
Homo sapiens, KEA3, mentha library

Content: binding partners from mentha

Interacting proteins (17):
- BORA (BORA aurora kinase A activator)
- CEP131 (centrosomal protein 131)
- CRYBG3 (crystallin beta-gamma domain containing 3)
- EFS (embryonal Fyn-associated substrate)
- FAM229B (family with sequence similarity 229 member B)
- FOXN1 (forkhead box N1)
- GAPVD1 (GTPase activating protein and VPS9 domains 1)
- GPHN (gephyrin)
- HSP90AA1 (heat shock protein 90 alpha family class A member 1)
- HSP90AB1 (heat shock protein 90 alpha family class B member 1)
- HSPA2 (heat shock protein family A (Hsp70) member 2)
- HSPA6 (heat shock protein family A (Hsp70) member 6)
- HSPA8 (heat shock protein family A (Hsp70) member 8)
- MKI67 (marker of proliferation Ki-67)
- SNX24 (sorting nexin 24)
- TSKS (testis specific serine kinase substrate)
- TUFM (Tu translation elongation factor, mitochondrial)
